Organism: Homo sapiens
Source: Probes & Drugs

Targets (17):
- ALDH1A1 (aldehyde dehydrogenase 1 family member A1): biochemical pActivity 4.4
- ESR2 (estrogen receptor 2): biochemical pActivity 4.99
- FBXO3 (F-box protein 3): biochemical pActivity 4.75
- FFP: biochemical pActivity 4.25
- FTL (ferritin light chain): biochemical pActivity 4.55
- GAA (alpha glucosidase): biochemical pActivity 4.4
- HPGD (15-hydroxyprostaglandin dehydrogenase): biochemical pActivity 4.65
- KDM4E (lysine demethylase 4E): biochemical pActivity 4.8
- LAP (Laryngeal adductor paralysis): biochemical pActivity 4.6
- M18AAP: biochemical pActivity 5.88
- MAPT (microtubule associated protein tau): biochemical pActivity 5.0
- MEX-5: biochemical pActivity 4.67
- POLB (DNA polymerase beta): biochemical pActivity 4.25
- POS-1: biochemical pActivity 4.44
- RECQL (RecQ like helicase): biochemical pActivity 5.0
- RORC (RAR related orphan receptor C): biochemical pActivity 4.82
- TGR: biochemical pActivity 5.05

Compound: PD218097
